Disease: Hypercalciuria
Species: Homo sapiens
Database: Rat Genome Database disease ontology annotations
Description: Excretion of abnormally high level of CALCIUM in the URINE, greater than 4 mg/kg/day.
Identifier: DOID:9001738
Parent terms: is a calcium metabolism disease; is a Urological Manifestations
Child terms with annotated genes: hereditary hypophosphatemic rickets with hypercalciuria (3); autosomal dominant hypocalcemia 1 (1); low molecular weight proteinuria with hypercalciuric nephrocalcinosis (1); Hypercalciuria, Childhood Idiopathic (1); Hypercalciuria, Absorptive, 2 (1)
Evidence codes: EXP inferred from experiment; IAGP association of genotype and phenotype; ISO sequence orthology

Genes annotated directly (18):
- AFG3L2 (AFG3 like matrix AAA peptidase subunit 2): IAGP from ClinVar PMID:20725928
- ALPL (alkaline phosphatase, biomineralization associated): IAGP from ClinVar PMID:25741868
- CASR (calcium sensing receptor): IAGP PMID:20602573; ISO PMID:22137721 | susceptibility, IAGP PMID:12239240
- CLCN5 (Cl-/H+ antiporter 5): IAGP from ClinVar; IAGP from ClinVar PMID:22876375; IAGP from ClinVar PMID:25741868; 1 more
- CLDN16 (claudin 16): IAGP from ClinVar; IAGP from ClinVar PMID:10878661
- CYP24A1 (cytochrome P450 family 24 subfamily A member 1): EXP from CTD PMID:22337913
- GATM (glycine amidinotransferase): IAGP from ClinVar PMID:25741868
- OCRL (OCRL inositol polyphosphate-5-phosphatase): IAGP from ClinVar PMID:25741868
- POMC (proopiomelanocortin): EXP from CTD PMID:1324751
- PTH (parathyroid hormone): EXP from CTD PMID:17164314
- SLC20A2 (solute carrier family 20 member 2): IAGP from ClinVar PMID:23334463
- SLC34A1 (solute carrier family 34 member 1): EXP from CTD PMID:9560283; IAGP from ClinVar PMID:17576681; IAGP from ClinVar PMID:25741868; 1 more
- SLC34A3 (solute carrier family 34 member 3): IAGP from ClinVar; IAGP from ClinVar PMID:16199547; IAGP from ClinVar PMID:16358214; 1 more
- SLC4A1 (solute carrier family 4 member 1 (Diego blood group)): IAGP from ClinVar PMID:25741868
- TMEM208 (transmembrane protein 208): IAGP from ClinVar PMID:25741868
- TRPV5 (transient receptor potential cation channel subfamily V member 5): IAGP from ClinVar
- VDR (vitamin D receptor): ISO PMID:19929616
- XDH (xanthine dehydrogenase): IAGP from ClinVar PMID:25741868

Shown not to apply (1):
- CASR : no association, IAGP PMID:19887834

Further genes annotated to more specific terms (2):
- ADCY10 (adenylate cyclase 10)
- KL (klotho)
